glycerol-3-phosphate dehydrogenase [NAD(P)+] activity
Candidozyma auris, Gene Ontology annotations

Catalysis of the reaction: sn-glycerol 3-phosphate + NAD(P)+ = glycerone phosphate + NAD(P)H + H+.

Identifier: GO:0047952
Synonyms: glycerol phosphate dehydrogenase (nicotinamide adenine dinucleotide (phosphate)) activity; glycerol-3-phosphate dehydrogenase (NAD(P)+) activity
Parent terms: is a oxidoreductase activity, acting on the CH-OH group of donors, NAD or NADP as acceptor
Aspect: molecular function
Evidence codes: IEA electronic annotation

Genes annotated directly (1):
- B9J08_003684: enables, IEA
